Gene set: randomly
Species: Homo sapiens
Database: Harmonizome dataset GeneRIF Biological Term Annotations
Set type: biological term
Association: gene-biological term associations from literature-supported statements describing functions of genes
Measurement: association by literature curation

Genes (20):
- TNFAIP6 (TNF alpha induced protein 6)
- AGO2 (argonaute RISC catalytic component 2)
- MC4R (melanocortin 4 receptor)
- ADRB2 (adrenoceptor beta 2)
- BRAF (B-Raf proto-oncogene, serine/threonine kinase)
- DHFR (dihydrofolate reductase)
- LGALS1 (galectin 1)
- IGF1 (insulin like growth factor 1)
- HRAS (HRas proto-oncogene, GTPase)
- KCNN4 (potassium calcium-activated channel subfamily N member 4)
- AGTR1 (angiotensin II receptor type 1)
- MAPT (microtubule associated protein tau)
- AMH (anti-Mullerian hormone)
- F9 (coagulation factor IX)
- ALB (albumin)
- EGFR (epidermal growth factor receptor)
- HLA-B (major histocompatibility complex, class I, B)
- SELENOP (selenoprotein P)
- GRIN2B (glutamate ionotropic receptor NMDA type subunit 2B)
- HMGN1 (high mobility group nucleosome binding domain 1)
